# 15832406-Table3

Organism: Homo sapiens
Source: Enrichr library GeneSigDB
Set type: gene signatures transcribed from tables of published papers
Resource: https://pubmed.ncbi.nlm.nih.gov/22110038/

Genes (9):
DHX8, H4C12, FOXM1, TBL3, AKR1D1, DDX21, OGN, CDYL, LDLR

Study: PMID:15832406
